NUP58 (Homo sapiens): relations recorded in curated interaction databases

NUP58 interacts with ABCC5 (IntAct/BioGRID) [PMID 26496610]; ABI3 (IntAct/BioGRID) [PMID 21516116, 25416956, 32296183]; ACBD5 (BioGRID) [PMID 34079125]; AGR2 (IntAct/BioGRID) [PMID 32296183]; AKAP9 (IntAct) [PMID 32814053]; AMBN (IntAct) [PMID 32814053]; APC (IntAct/BioGRID) [PMID 20936779]; ARHGAP29 (IntAct) [PMID 32814053]; ASB9 (IntAct) [PMID 32814053]; ASIC4 (IntAct) [PMID 32814053]; ATP5IF1 (IntAct) [PMID 32814053]; B9D2 (IntAct/BioGRID) [PMID 26638075]; BAHD1 (IntAct) [PMID 32814053]; BCAR1 (BioGRID) [PMID 33001583]; BCAS2 (IntAct) [PMID 32814053]; BCL3 (IntAct) [PMID 32814053]; BRK1 (IntAct) [PMID 32814053]; BRME1 (IntAct) [PMID 32814053]; CD209 (IntAct) [PMID 32814053]; CFTR (IntAct) [PMID 36012204]; CHMP7 (IntAct) [PMID 32814053]; COG2 (IntAct/BioGRID) [PMID 26496610]; COG3 (IntAct/BioGRID) [PMID 32296183, 32814053]; COG6 (IntAct/BioGRID) [PMID 32296183]; COG8 (IntAct) [PMID 32814053].
NUP58 interacts with COPS4 (IntAct) [PMID 32814053]; COX7A1 (IntAct) [PMID 32814053]; CPNE2 (IntAct/BioGRID) [PMID 28514442, 33961781]; CRYL1 (BioGRID) [PMID 35831314]; DCTN3 (IntAct) [PMID 32814053]; DELE1 (IntAct) [PMID 32814053]; DMD (IntAct/BioGRID) [PMID 26496610]; DPP9 (IntAct) [PMID 32814053]; DPYS (IntAct) [PMID 32814053]; DSN1 (IntAct) [PMID 32814053]; DTX2 (BioGRID) [PMID 35198878]; E4F1 (IntAct) [PMID 32814053]; EEA1 (IntAct/BioGRID) [PMID 28514442, 33961781]; EHBP1L1 (BioGRID) [PMID 33961781]; EIF3F (IntAct) [PMID 32814053]; ELK3 (IntAct) [PMID 32814053]; ERGIC1 (IntAct) [PMID 32814053]; ESRP1 (IntAct) [PMID 32814053]; FAM168B (IntAct) [PMID 32814053]; FANCG (IntAct) [PMID 32814053]; FBXO28 (IntAct/BioGRID) [PMID 28514442, 33961781]; FYCO1 (IntAct) [PMID 32814053]; GABPB1 (IntAct) [PMID 32814053]; GDF15 (IntAct/BioGRID) [PMID 26496610]; GDF3 (BioGRID) [PMID 33961781].
NUP58 interacts with GINS3 (IntAct) [PMID 32814053]; GKN1 (IntAct) [PMID 32814053]; GLE1 (BioGRID) [PMID 29395067]; GOPC (IntAct/BioGRID) [PMID 28514442, 33961781]; HAUS1 (IntAct) [PMID 32814053]; HAUS7 (IntAct) [PMID 32814053]; HNRNPH1 (BioGRID) [PMID 22939629]; HTT (IntAct/BioGRID) [PMID 17500595, 23275563, 32814053]; ICA1L (IntAct) [PMID 32814053]; IFI16 (BioGRID) [PMID 25693804]; IFI35 (IntAct) [PMID 32814053]; IFT20 (IntAct) [PMID 32814053]; ILF3 (BioGRID) [PMID 22939629]; ITGB3BP (IntAct) [PMID 32814053]; KIAA0408 (IntAct) [PMID 32814053]; KIAA1191 (IntAct/BioGRID) [PMID 26496610]; KLC3 (IntAct) [PMID 32814053]; KLF3 (IntAct) [PMID 32814053]; KLF5 (IntAct) [PMID 32814053]; KRT27 (IntAct/BioGRID) [PMID 32296183]; KRT28 (IntAct/BioGRID) [PMID 32296183]; KRT33B (IntAct/BioGRID) [PMID 32296183, 32814053]; LAMTOR3 (BioGRID) [PMID 22939629]; LGALS9C (IntAct) [PMID 32814053]; LRRC61 (IntAct) [PMID 32814053].
NUP58 interacts with MAOB (IntAct) [PMID 32814053]; MAPK3 (IntAct/BioGRID) [PMID 21900206]; MAPRE1 (BioGRID) [PMID 35271311]; MED21 (IntAct) [PMID 32814053]; MEIS2 (IntAct/BioGRID) [PMID 32296183]; METTL27 (IntAct) [PMID 32814053]; MIB2 (IntAct/BioGRID) [PMID 28514442, 33961781]; MIS18A (IntAct/BioGRID) [PMID 32296183, 32814053]; MRI1 (IntAct) [PMID 32814053]; MT2A (IntAct) [PMID 32814053]; NDC1 (IntAct/BioGRID) [PMID 26496610]; NELFCD (IntAct) [PMID 32814053]; NEUROD1 (IntAct) [PMID 32814053]; NKX2-1 (BioGRID) [PMID 28192407]; NTPCR (IntAct/BioGRID) [PMID 26496610]; NUMA1 (BioGRID) [PMID 35271311]; NUP107 (IntAct/BioGRID) [PMID 26496610]; NUP155 (BioGRID) [PMID 34079125]; NUP188 (IntAct/BioGRID) [PMID 26496610]; NUP205 (IntAct/BioGRID) [PMID 26496610]; NUP214 (IntAct/BioGRID) [PMID 26496610]; NUP35 (IntAct/BioGRID) [PMID 24927568, 26496610, 32344865]; NUP42 (IntAct/BioGRID) [PMID 26496610]; NUP54 (IntAct/BioGRID) [PMID 25416956, 26496610, 28514442, 30021884, 31515488, 32296183 and 2 more]; NUP62 (IntAct/BioGRID/HPRD) [PMID 11266456, 21516116, 25416956, 26496610, 28514442, 31515488 and 1 more].
NUP58 interacts with NUP62CL (IntAct/BioGRID) [PMID 28514442, 33961781]; NUP93 (IntAct/BioGRID) [PMID 26496610]; NUP98 (IntAct/BioGRID) [PMID 26496610]; NUPR1 (BioGRID) [PMID 32780723]; NXF1 (BioGRID) [PMID 29395067]; OBSL1 (BioGRID) [PMID 24711643]; OIP5 (IntAct) [PMID 32814053]; OSBPL6 (IntAct/BioGRID) [PMID 28514442, 33961781]; OTUD7B (IntAct) [PMID 32814053]; PADI3 (IntAct) [PMID 32814053]; PAIP2 (IntAct) [PMID 32814053]; PCDHGC3 (IntAct) [PMID 32814053]; PHF21A (IntAct/BioGRID) [PMID 26496610]; PIGP (IntAct) [PMID 32814053]; PKNOX1 (IntAct/BioGRID) [PMID 32296183, 32814053, 35914814]; PKNOX2 (IntAct/BioGRID) [PMID 32296183]; PMF1 (IntAct) [PMID 32814053]; PNKD (IntAct) [PMID 32814053]; PPP1R21 (IntAct) [PMID 32814053]; PSMC2 (IntAct) [PMID 32814053]; RAN (BioGRID) [PMID 35271311]; RANBP1 (BioGRID) [PMID 35271311]; RANBP2 (IntAct/BioGRID) [PMID 26496610]; REX1BD (IntAct) [PMID 32814053]; RGR (IntAct) [PMID 32814053].
NUP58 interacts with RNF166 (IntAct/BioGRID) [PMID 26186194, 28514442]; RNF31 (IntAct) [PMID 32814053]; RNF40 (IntAct/BioGRID) [PMID 28514442, 33961781]; SCAPER (IntAct) [PMID 32814053]; SCLT1 (IntAct/BioGRID) [PMID 26638075]; SERPINI2 (IntAct/BioGRID) [PMID 30021884]; SMARCD1 (IntAct) [PMID 32814053]; SPATA1 (IntAct/BioGRID) [PMID 28514442]; SPATA12 (IntAct) [PMID 32814053]; SPSB4 (BioGRID) [PMID 33961781]; STAM (IntAct) [PMID 32814053]; STAM2 (IntAct) [PMID 32814053]; STAT4 (IntAct) [PMID 32814053]; STX19 (IntAct) [PMID 32814053]; SYCE3 (IntAct) [PMID 32814053]; SYNE3 (BioGRID) [PMID 34079125]; TADA3 (IntAct) [PMID 32814053]; TBX5 (BioGRID) [PMID 35182466]; TEN1 (IntAct) [PMID 32814053]; TEX12 (IntAct) [PMID 32814053]; TIPARP (BioGRID) [PMID 35439318]; TMTC1 (IntAct) [PMID 32814053]; TNRC6C (BioGRID) [PMID 29395067]; TOMM40 (BioGRID) [PMID 22939629]; TOP1MT (IntAct/BioGRID) [PMID 26496610].
NUP58 interacts with TRAF1 (IntAct/BioGRID) [PMID 25416956, 27107012, 31515488, 32296183]; TRIM54 (IntAct/BioGRID) [PMID 31391242]; TRIM67 (BioGRID) [PMID 36215168]; TRIM69 (IntAct) [PMID 32814053]; TSACC (IntAct) [PMID 32814053]; TSC1 (IntAct) [PMID 32814053]; TSNAX (IntAct) [PMID 32814053]; TSPAN2 (IntAct) [PMID 32814053]; TTC33 (IntAct) [PMID 32814053]; UBE2A (IntAct) [PMID 32814053]; UBQLN1 (IntAct/BioGRID) [PMID 25416956]; UBQLN2 (IntAct/BioGRID) [PMID 32296183]; UBQLN3 (IntAct) [PMID 32814053]; VCP (BioGRID) [PMID 23383273]; VPS37A (IntAct) [PMID 32814053]; VSX2 (IntAct) [PMID 32814053]; WDFY2 (IntAct/BioGRID) [PMID 26186194, 28514442, 33961781]; YRDC (IntAct) [PMID 32814053]; ZBTB8OS (IntAct) [PMID 32814053]; ZNF488 (IntAct) [PMID 32814053]; ZRANB1 (BioGRID) [PMID 35944360]; ZWINT (IntAct) [PMID 32814053].
NUP58 is in a complex with AAAS (IntAct) [PMID 12791264, 14681455, 23090414, 24315095, 26416747, 27016207 and 3 more]; AHCTF1 (IntAct) [PMID 12791264, 14681455, 23090414, 24315095, 26416747, 27016207 and 3 more]; GLE1 (IntAct) [PMID 12791264, 14681455, 23090414, 24315095, 26416747, 27016207 and 3 more]; NDC1 (IntAct) [PMID 12791264, 14681455, 23090414, 24315095, 26416747, 27016207 and 3 more]; NUP107 (IntAct) [PMID 12791264, 14681455, 23090414, 24315095, 26416747, 27016207 and 3 more]; NUP133 (IntAct) [PMID 12791264, 14681455, 23090414, 24315095, 26416747, 27016207 and 3 more]; NUP153 (IntAct) [PMID 12791264, 14681455, 23090414, 24315095, 26416747, 27016207 and 3 more]; NUP155 (IntAct) [PMID 12791264, 14681455, 23090414, 24315095, 26416747, 27016207 and 3 more]; NUP160 (IntAct) [PMID 12791264, 14681455, 23090414, 24315095, 26416747, 27016207 and 3 more]; NUP188 (IntAct) [PMID 12791264, 14681455, 23090414, 24315095, 26416747, 27016207 and 3 more]; NUP205 (IntAct) [PMID 12791264, 14681455, 23090414, 24315095, 26416747, 27016207 and 3 more]; NUP210 (IntAct) [PMID 12791264, 14681455, 23090414, 24315095, 26416747, 27016207 and 3 more]; NUP214 (IntAct) [PMID 12791264, 14681455, 23090414, 24315095, 26416747, 27016207 and 3 more]; NUP35 (IntAct) [PMID 12791264, 14681455, 23090414, 24315095, 26416747, 27016207 and 3 more]; NUP37 (IntAct) [PMID 12791264, 14681455, 23090414, 24315095, 26416747, 27016207 and 3 more]; NUP42 (IntAct) [PMID 12791264, 14681455, 23090414, 24315095, 26416747, 27016207 and 3 more]; NUP43 (IntAct) [PMID 12791264, 14681455, 23090414, 24315095, 26416747, 27016207 and 3 more]; NUP50 (IntAct) [PMID 12791264, 14681455, 23090414, 24315095, 26416747, 27016207 and 3 more]; NUP54 (IntAct) [PMID 12791264, 14681455, 23090414, 24315095, 26416747, 27016207 and 3 more]; NUP62 (IntAct) [PMID 12791264, 14681455, 23090414, 24315095, 26416747, 27016207 and 3 more]; NUP85 (IntAct) [PMID 12791264, 14681455, 23090414, 24315095, 26416747, 27016207 and 3 more]; NUP88 (IntAct) [PMID 12791264, 14681455, 23090414, 24315095, 26416747, 27016207 and 3 more]; NUP93 (IntAct) [PMID 12791264, 14681455, 23090414, 24315095, 26416747, 27016207 and 3 more]; POM121 (IntAct) [PMID 12791264, 14681455, 23090414, 24315095, 26416747, 27016207 and 3 more]; RAE1 (IntAct) [PMID 12791264, 14681455, 23090414, 24315095, 26416747, 27016207 and 3 more].
NUP58 is in a complex with RANBP2 (IntAct) [PMID 12791264, 14681455, 23090414, 24315095, 26416747, 27016207 and 3 more]; SEC13 (IntAct) [PMID 12791264, 14681455, 23090414, 24315095, 26416747, 27016207 and 3 more]; SEH1L (IntAct) [PMID 12791264, 14681455, 23090414, 24315095, 26416747, 27016207 and 3 more]; TPR (IntAct) [PMID 12791264, 14681455, 23090414, 24315095, 26416747, 27016207 and 3 more].